Set: ESCRT III complex
Species: Homo sapiens
Database: Enrichr library Jensen COMPARTMENTS
Set type: proteins located in a subcellular compartment
Resource: http://compartments.jensenlab.org/

Genes (9):
- CHMP6 (charged multivesicular body protein 6)
- CHMP4A (charged multivesicular body protein 4A)
- CHMP7 (charged multivesicular body protein 7)
- CHMP3 (charged multivesicular body protein 3)
- CHMP1B (charged multivesicular body protein 1B)
- CHMP1A (charged multivesicular body protein 1A)
- CHMP4C (charged multivesicular body protein 4C)
- CHMP4B (charged multivesicular body protein 4B)
- CHMP2B (charged multivesicular body protein 2B)
